Compound: TETRAHYDROURIDINE
Species: Homo sapiens
Database: DSigDB
Evidence: text mining of abstracts

Genes named with it (1):
- APOBEC3B (apolipoprotein B mRNA editing enzyme catalytic subunit 3B): PMID 24520856, 23087155, 20151336, 22616006, 20199587, 24639139
